osteogenesis imperfecta type 8
Homo sapiens, Rat Genome Database disease ontology annotations

An osteogenesis imperfecta that has material basis in mutation in the P3H1 gene on chromosome 1p34.2.

Identifier: DOID:0110336
Synonyms: OI8; OI, TYPE VIII; osteogenesis imperfecta type VIII; P3H1-RELATED CONDITION
Parent terms: is a autosomal recessive disease; is a osteogenesis imperfecta
Evidence codes: EXP inferred from experiment; IAGP association of genotype and phenotype; ISS sequence or structural similarity

Genes annotated directly (1):
- P3H1 (prolyl 3-hydroxylase 1): EXP from CTD; IAGP from ClinVar; IAGP from OMIM; 11 more
